Organism: Drosophila melanogaster
Source: FlyBase gene groups

Members (91):
abs, BCAS2, Bin1, Brr2, Bx42, c12.1, cactin, Cdc2rk, Cdc5, CG10324, CG10466, CG10907, CG11777, CG11839, CG11964, CG12259, CG12343, CG12818, CG13625, CG14641, CG15432, CG15525, CG16865, CG16890, CG17168,
CG31368, CG3225, CG3436, CG3511, CG4849, CG4935, CG5808, CG5986, CG6015, CG6179, CG7483, CG7974, CG8833, CG9667, crn, cyp33, Cypl, Es2, fand, Hsc70-1, l(1)10Bb, l(2)37Cb, mago, mdlc, ncm,
noi, pea, Phf5a, Prp18, Prp19, Prp8, Sf3a1, Sf3a2, Sf3b1, Sf3b2, Sf3b3, Sf3b5, Sf3b6, Slu7, SmB, SmD1, SmD2, SmD3, SmE, SmF, snRNA:U2:14B, snRNA:U2:34ABa, snRNA:U2:34ABb, snRNA:U2:34ABc, snRNA:U2:38ABa,
snRNA:U2:38ABb, snRNA:U5:14B, snRNA:U5:23D, snRNA:U5:34A, snRNA:U5:35D, snRNA:U5:38ABa, snRNA:U5:38ABb, snRNA:U5:63BC, snRNA:U6:96Aa, snRNA:U6:96Ab, snRNA:U6:96Ac, SNRPG, Spx, Tango4, tsu, U2A

Gene group: Spliceosome complex c (SPL-C-C)
Identifier: FBgg0000536
Parent terms: subgroup of Spliceosome complex intermediates (SPL-INT)
